Transcription factor: IRF2 (interferon regulatory factor 2)
Species: Homo sapiens
Database: ChEA3 tissue library, skin
Content: genes co-expressed with the factor in samples of this tissue

Co-expressed genes (300):
PSMB9, SP110, GDF9, YPEL5, TMBIM4, TMEM14A, CFAP68, AC083899.1, EBF1, UBE2B, TRIM69, AL022578.1, FKBP9P1, AC098824.6, DEDD, PIAS1, FAR1P1, SEPHS1P4, AC092066.6, FAUP1, AC007562.1, MPIG6B, TMEM60, RAMAC, CSNK1A1,
C1orf56, NMI, SKP1, ACKR2, ZCCHC7, LDAF1, CTD-2528L19.4, AC006386.1, AC012005.1, SIRPB2, PSME1, TOB1, CYP21A2, RP11-500M8.7, TRIM80P, ANXA7, ARNT, ANXA2P2, TCEAL6, NDUFC2-KCTD14, CD180, RP1-317E23.6, KRCC1, LILRA5, DAZAP2,
GABARAPL2, CTD-2192J16.24, DLX6, RP11-154D6.2, TAGLN2P1, MGST2, SUMO2P6, ALDH6A1, RP11-74E24.2, RFESD, WBP2NL, MYLK4, NACA3P, UBE2L6, YTHDF2P1, BDH2, TLR3, CHURC1, LIPH, TM2D1, TAMM41, METTL6, SLA2, NPAS3, NFIA,
PEX11B, TAF12, RP11-20I23.3, AC002429.5, APOBEC3G, FAM25C, COMMD3, TSPYL1, PRICKLE4, STX8, BCL10, EAPP, RP13-585F24.1, TRA2A, CALCOCO2, ACOT13, COQ10B, PTPRR, CIRSR, KMT2E, WASHC3, R3HDM2, ENPP7P14, BKGD, SMPDL3A,
REEP3, RAB2B, HIKESHI, FAM204A, SNORC, ZNG1E, SIDT1, MTMR11, ZNF230, REEP5, PSMB8, PPIL3, NUGGC, TMEM126B, PPP1CB, TFAP2C, SSPN, TMEM35B, DCAF13P3, SUSD6, APTX, RAB18, C2orf68, ZNF234, APOL2,
RP11-568K15.1, FMC1, PPP6C, TBL1XR1, RP11-113D6.10, SCNM1, ETFRF1, NACA4P, STRC, UBE2V1, CASP10, TMSB4XP4, GOLPH3L, ZNF345, SPACA9, EIF4E, NUAK1, DHRS1, CDC42SE2, EVI2B, C1D, MARVELD2, ASCC1, CHMP5, TRIM13,
AC003006.7, POU5F1B, CYP20A1, MAN1C1, CYP17A1, WDR20, NBR2, PSME2, C14orf119, HSH2D, ABI1, GPR37L1, RPS27AP1, PRDM1, MEAF6, RNASE4, PRR25, GAL3ST4, ARHGEF3, RP11-628J14.1, VRK3, PSENEN, CYP2J2, WBP1L, STPG3,
NPM1P34, RAB3D, TMEM50B, RP11-553P9.1, TMEM254, RPS26P11, BTN3A3, DCAKD, TMEM179B, MRPL22, RAB22A, RGS7BP, COPS5, CNGA1, MTRES1, ACTR3C, CDH7, HSPD1P6, FHIT, UFL1, UBA3, OR7E62P, ZKSCAN7, RPL7P33, PIGB,
MAT2B, SLC39A11, RP11-358L22.2, PPP3CA, KLRK1, TIMM10B, TNFAIP8, SPCS1, SLC18A1, RFFL, MKRN9P, WDSUB1, CNTD1, CCT6B, TEFM, SDCCAG8, RWDD2B, WTAP, ANKRD13C-DT, IAH1, AICDA, LA16C-431H6.6, GABPB2, TLCD5, SLC51A,
SAA2-SAA4, PCMT1, RP1-278E11.3, DGUOK, FAM114A2, COMMD3-BMI1, MR1, NOVA1, HOXA3, RAB1A, LILRA2, MRPS10, COX16, TLR7, TXNL1, RP11-805L22.2, AC007229.3, ANXA4, EEF1A1P19, OR7E91P, SLC26A4, SPAG16, ETFBKMT, PNPO, H3-3B,
PDCD4, ZNF540, TRAPPC6B, CTC-451P13.1, S1PR2, IFI35, IFITM2, TRIT1, IFI27, CTD-2290C23.1, DCTN6, NEUROD1, EEF1A1P38, SRP14, HMGCL, ARL6IP5, SIGLEC8, IFITM3, MED8, DYRK4, ADCK1, PAAF1, USP4, TMEM116, IKZF5,
TLK1, GAPDHP71, STK31, ZNG1F, RP11-439L8.2, RP11-343H5.4, UNC50, SELENOT, SLC47A1, IFI16, AC007906.1, MIDEAS, DPYSL2, RUNX1T1, CTC-471J1.10, C19orf44, CHURC1-FNTB, LGI1, SYPL1, SDR42E1, ZC2HC1A, GTF2IP1, CPEB3, APOBEC3C, MEMO1
